Organism: Mus musculus
Source: miEAA, GO Annotations indirect mature

microRNAs (20):
- mmu-miR-1192
- mmu-miR-1264-3p
- mmu-miR-15a-5p
- mmu-miR-15b-5p
- mmu-miR-16-5p
- mmu-miR-1907
- mmu-miR-195a-5p
- mmu-miR-3071-5p
- mmu-miR-3087-3p
- mmu-miR-3110-5p
- mmu-miR-322-5p
- mmu-miR-3470b
- mmu-miR-3473c
- mmu-miR-493-3p
- mmu-miR-495-3p
- mmu-miR-497a-5p
- mmu-miR-503-5p
- mmu-miR-5119
- mmu-miR-5125
- mmu-miR-717

microRNA set: histone H2A-K15 ubiquitination (GO:0036352)
